Organism: Canis lupus familiaris
Source: Gene Ontology annotations
Aspect: molecular function
Evidence codes: IBA biological aspect of ancestor; IEA electronic annotation

Genes annotated directly (1):
- TBXAS1: enables, IEA; IBA

GO term: thromboxane-A synthase activity
Catalysis of the reaction: prostaglandin H(2) = thromboxane A(2).
Identifier: GO:0004796
Parent terms: is a intramolecular oxidoreductase activity
